Organism: Mus musculus
Source: Alliance of Genome Resources disease annotations
Evidence codes: IEA electronic annotation

Associated genes (1):
- Shoc2 (Shoc2, leucine rich repeat scaffold protein): implicated via orthology, IEA based on SHOC2 (Hsa)

Disease: Noonan syndrome-like disorder with loose anagen hair 1
A Noonan-like syndrome with loose anagen hair that has material basis in heterozygous mutation in the SHOC2 gene on chromosome 10q25.
Identifier: DOID:0080692
Synonyms: Mazzanti syndrome; NSLH; NSLH1; SHOC2-RELATED CONDITION; Tosti syndrome
Parent terms: is a Noonan syndrome-like disorder with loose anagen hair
